# Mucopolysaccharidosis IV

Organism: Homo sapiens
Source: DisGeNET, all sources
Class: Disease or Syndrome

Score 0.3 or more (2):
GALNS, GLB1

Score below 0.1, mostly text-mined (26):
- COL2A1 (collagen type II alpha 1 chain)
- COMP (cartilage oligomeric matrix protein)
- GOLGB1 (golgin B1)
- RMRP (RNA component of mitochondrial RNA processing endoribonuclease)
- CRTAP (cartilage associated protein)
- TRPV4 (transient receptor potential cation channel subfamily V member 4)
- ACAN (aggrecan)
- ARSB (arylsulfatase B)
- COL10A1 (collagen type X alpha 1 chain)
- SLC26A2 (solute carrier family 26 member 2)
- FGFR3 (fibroblast growth factor receptor 3)
- FLNB (filamin B)
- HYAL1 (hyaluronidase 1)
- IDS (iduronate 2-sulfatase)
- NEK1 (NIMA related kinase 1)
- RPL10 (ribosomal protein L10)
- TRAPPC2 (trafficking protein particle complex subunit 2)
- SHOX (SHOX homeobox)
- SLC13A1 (solute carrier family 13 member 1)
- SPAM1 (sperm adhesion molecule 1)
- TRAPPC2B (trafficking protein particle complex subunit 2B)
- FKBP14 (FKBP prolyl isomerase 14)
- P3H1 (prolyl 3-hydroxylase 1)
- GNPTG (N-acetylglucosamine-1-phosphate transferase subunit gamma)
- TAPT1 (transmembrane anterior posterior transformation 1)
- PLF (Pulmonary function)

UMLS: C0026707
